GO term: pyridoxal 5'-phosphate biosynthetic process
Species: Canis lupus familiaris
Database: Gene Ontology annotations
Description: The chemical reactions and pathways resulting in the formation of pyridoxal phosphate, pyridoxal phosphorylated at the hydroxymethyl group of C-5, the active form of vitamin B6.
Identifier: GO:0042823
Synonyms: active vitamin B6 biosynthesis; active vitamin B6 biosynthetic process; pyridoxal phosphate anabolism; pyridoxal phosphate biosynthesis; pyridoxal phosphate formation; pyridoxal phosphate synthesis
Parent terms: is a vitamin B6 biosynthetic process; is a pyridoxal 5'-phosphate metabolic process; is a aldehyde biosynthetic process; is a organophosphate biosynthetic process
Child terms with annotated genes: pyridoxal 5'-phosphate salvage (1)
Aspect: biological process
Evidence codes: IEA electronic annotation

Genes annotated directly (1):
- PNPO (pyridoxamine 5'-phosphate oxidase): involved in, IEA

Further genes annotated to more specific terms (1):
PDXK
